# PMC10348769-jci-133-158348-s008.pdf-8-ZNF574 ZNF574

Organism: Homo sapiens
Source: Enrichr library Rummagene transcription factors
Set type: gene sets mined from supplementary tables of open-access papers
Resource: https://rummagene.com/

Genes (34):
- ACAD11 (acyl-CoA dehydrogenase family member 11)
- ALDH9A1 (aldehyde dehydrogenase 9 family member A1)
- APOBEC3B (apolipoprotein B mRNA editing enzyme catalytic subunit 3B)
- APOBEC3D (apolipoprotein B mRNA editing enzyme catalytic subunit 3D)
- APOBEC3F (apolipoprotein B mRNA editing enzyme catalytic subunit 3F)
- APOBEC3G (apolipoprotein B mRNA editing enzyme catalytic subunit 3G)
- APOBEC3H (apolipoprotein B mRNA editing enzyme catalytic subunit 3H)
- CLIP3 (CAP-Gly domain containing linker protein 3)
- CNFN (cornifelin)
- EOLA1 (endothelium and lymphocyte associated ASCH domain 1)
- EOLA2 (endothelium and lymphocyte associated ASCH domain 2)
- FANCC (FA complementation group C)
- FBXO21 (F-box protein 21)
- FKBP14 (FKBP prolyl isomerase 14)
- HSBP1L1 (heat shock factor binding protein 1 like 1)
- HSPA14 (heat shock protein family A (Hsp70) member 14)
- LIPC (lipase C, hepatic type)
- MPP2 (MAGUK p55 scaffold protein 2)
- MSL3 (MSL complex subunit 3)
- PCED1B (PC-esterase domain containing 1B)
- PCMT1 (protein-L-isoaspartate (D-aspartate) O-methyltransferase)
- PILRB (paired immunoglobin like type 2 receptor beta)
- PLCB3 (phospholipase C beta 3)
- PLEKHG1 (pleckstrin homology and RhoGEF domain containing G1)
- RNF19A (ring finger protein 19A, RBR E3 ubiquitin protein ligase)
- RNF216 (ring finger protein 216)
- SBF2 (SET binding factor 2)
- SERINC1 (serine incorporator 1)
- SIX1 (SIX homeobox 1)
- SUSD4 (sushi domain containing 4)
- TBC1D23 (TBC1 domain family member 23)
- TCTN3 (tectonic family member 3)
- TRARG1 (trafficking regulator of GLUT4 (SLC2A4) 1 (gene/pseudogene))
- ZNFX1 (zinc finger NFX1-type containing 1)

Study: PMC10348769
